# artery disease

Organism: Xenopus laevis
Source: Alliance of Genome Resources disease annotations
Further genes annotated only to more specific terms: 1089
Evidence codes: IEA electronic annotation

A vascular disease that is located in an artery.

Associated genes (23):
- bdkrb2.L (bradykinin receptor B2 L homeolog): implicated via orthology, IEA based on BDKRB2 (Hsa)
- bdkrb2.S (bradykinin receptor B2 S homeolog): implicated via orthology, IEA based on BDKRB2 (Hsa)
- cfd.L (complement factor D L homeolog): marker via orthology, IEA based on CFD (Hsa)
- fdxr.L (ferredoxin reductase L homeolog): marker via orthology, IEA based on FDXR (Hsa)
- fdxr.S (ferredoxin reductase S homeolog): marker via orthology, IEA based on FDXR (Hsa)
- gdf10.L (growth differentiation factor 10 L homeolog): marker via orthology, IEA based on GDF10 (Hsa)
- gpc3.L (glypican 3 L homeolog): marker via orthology, IEA based on GPC3 (Hsa)
- gpc3.S (glypican 3 S homeolog): marker via orthology, IEA based on GPC3 (Hsa)
- itln1.L (intelectin 1 L homeolog): marker via orthology, IEA based on ITLN1 (Hsa)
- lum.L (lumican L homeolog): marker via orthology, IEA based on LUM (Hsa)
- lum.S (lumican S homeolog): marker via orthology, IEA based on LUM (Hsa)
- mmp28.L (matrix metallopeptidase 28 L homeolog): marker via orthology, IEA based on MMP28 (Hsa)
- mmp28.S (matrix metallopeptidase 28 S homeolog): marker via orthology, IEA based on MMP28 (Hsa)
- mthfr.L (methylenetetrahydrofolate reductase (NAD(P)H) L homeolog): implicated via orthology, IEA based on MTHFR (Hsa)
- mthfr.S (methylenetetrahydrofolate reductase (NAD(P)H) S homeolog): implicated via orthology, IEA based on MTHFR (Hsa)
- nnmt.L (nicotinamide N-methyltransferase L homeolog): marker via orthology, IEA based on NNMT (Hsa)
- phactr1.L (phosphatase and actin regulator 1 L homeolog): implicated via orthology, IEA based on PHACTR1 (Hsa)
- phactr1.S (phosphatase and actin regulator 1 S homeolog): implicated via orthology, IEA based on PHACTR1 (Hsa)
- ptgis.L (prostaglandin I2 (prostacyclin) synthase L homeolog): implicated via orthology, IEA based on PTGIS (Hsa)
- rbp4.L (retinol binding protein 4 L homeolog): marker via orthology, IEA based on RBP4 (Hsa)
- rbp4.S (retinol binding protein 4 S homeolog): marker via orthology, IEA based on RBP4 (Hsa)
- tspan8.L (tetraspanin 8 L homeolog): marker via orthology, IEA based on TSPAN8 (Hsa)
- txn.L (thioredoxin L homeolog): marker via orthology, IEA based on TXN (Hsa)

Identifier: DOID:0050828
Synonyms: arterial disease; arterial disorder
Parent terms: is a vascular disease
Child terms with annotated genes: arterial calcification of infancy (2); peripheral artery disease (21); retinal arterial tortuosity (2); hypertension (568); Sneddon syndrome (2); arteriosclerosis (488); renal artery disease (4); coronary artery disease (375); carotid artery disease (89); cerebral arterial disease (84); aortic disease (296); pulmonary artery disease (14); Hypotension (4); Arterial Occlusive Diseases (502)
